Organism: Homo sapiens
Source: Harmonizome dataset DISEASES Text-mining Gene-Disease Association Evidence Scores
Set type: disease
Association: gene-disease associations from automated text-mining of biomedical literature
Measurement: association by text-mining

Genes (56):
SERPING1, KNG1, KLKB1, C1S, F12, SERPINA4, C1R, SERPINB1, FOXH1, PFDN4, BDKRB2, ACE, PRCP, MASP2, KRTAP10-9, IGHM, MASP1, SERPINF2, NRG1, HERC3, KCNK6, C4A, PIGA, F11, C1QBP,
SERPINC1, KRT1, INA, MBL2, HERC1, DNPH1, CFP, CDH5, CPN1, CPM, CD2BP2, PLG, F3, B4GALT1, CR1, FCN3, PLCG2, F2, FCN2, PGD, SALL1, PLCH2, NLRP12, DOCK8, CPA6,
C5AR1, RAPGEF1, BDKRB1, CFI, TFPI, F7

Set: hereditary angioedema
OMIM mapping confirmed by DO. [SN]. (Human Disease Ontology, DOID_14735)
